small spleen
Mus musculus (genes given as human orthologs), Harmonizome dataset MPO Gene-Phenotype Associations

decreased spleen size (Mammalian Phenotype Ontology, MP_0000692)

Link: http://www.informatics.jax.org/searches/Phat.cgi?id=MP:0000692
Set type: phenotype
Association: gene-phenotype associations from phenotyping studies of knockout mice
Measurement: association by various assays depending on phenotype

Genes (202):
ABCC10, ABCC4, ABL1, ACVR2B, ADH5, AHR, AIF1, AKAP13, ALOX5, ALPL, AMER1, ARHGAP1, ARID5B, ASB1, ASXL1, ATM, ATR, BACH2, BAG3, BAG4, BCL2, BCL6, BLNK, BMAL1, BRAF,
BRCA2, BTK, CACNB4, CACYBP, CCDC39, CD2AP, CD3G, CDK6, CDKN1B, CEP290, CFC1, CIDEB, CIROZ, CITED2, COL10A1, COMMD3-BMI1, CORO1A, CSF1, CTC1, CXCR2, CXCR4, CYP1A1, CYS1, DAW1, DCLRE1C,
DEDD, DNAH11, DNAI1, DOCK2, DRD2, EEF1A2, EFEMP1, ELAVL1, ELMOD1, EPOR, ERCC1, ERCC5, ESR2, ETS1, EWSR1, FGF10, FGF23, FGF7, FIG4, FLT3LG, FNIP1, FOXN1, FXR1, GHR, GIMAP1-GIMAP5,
GLB1, GLRA1, GON4L, GPC3, GRB14, GSTK1, GSTZ1, HAX1, HELLS, HHIP, HOXA9, HOXB4, HTRA2, ICOSLG, IFNGR1, IGF2BP1, IGFBP2, IGHM, IGKC, IGLL1, IKBKG, IL2RG, IL31RA, IL7, IL7R,
INVS, JAK3, JARID2, KAT6A, KDM8, KIT, KL, KLHL6, KLRK1, KMT2E, LBR, LIG4, LMNA, LRFN2, LYN, MDC1, MDM2, MSI2, MST1R, MTOR, MXRA7, MYBL1, MYC, NEDD9, NFAT5,
NFKB2, NFKBIA, NHEJ1, NKX2-3, NKX2-5, NLK, NODAL, NPR2, NPY1R, NRAS, ODAD2, ODAD3, PARL, PCLAF, PCMT1, PDPK1, PFDN1, PHC1, PIK3AP1, PIK3CD, PIKFYVE, PITX2, POU2AF1, PRKDC, PSAP,
PSIP1, PTP4A2, PTTG1, PURA, RAG1, RAG2, RASSF2, RASSF5, RHBDF1, RHOH, RORA, RPL27A, RRAS2, RRM2B, RUNX1, SATB1, SCG5, SELENBP1, SERPINI2, SGPL1, SIAE, SIRT6, SLC14A1, SLC19A1, SLC37A4,
SLC40A1, SMAD3, SNX27, SP4, SPINK1, SPPL2A, STK36, TBC1D32, TBC1D4, TCF3, TDP2, TERT, TGFB1, TK1, TNFSF13B, TNS3, TP53, TPO, TRAF2, TRAF3, TRAT1, WWOX, XRCC5, XRCC6, ZEB1,
ZFPM1, ZIC3
